Curated Gene Ontology annotations of one organism
Evidence codes: IDA direct assay

antibiotic metabolic process (biological process, GO:0016999)
- P83307 (Temporin-1Ja): involved in, IDA PMID:11835990
- P83305 (Japonicin-1): involved in, IDA PMID:11835990
- P83306 (Japonicin-2): involved in, IDA PMID:11835990

defense response to Gram-negative bacterium (biological process, GO:0050829)
- P83307: involved in, IDA PMID:11835990
- P83305: involved in, IDA PMID:11835990
- P83306: involved in, IDA PMID:11835990

defense response to Gram-positive bacterium (biological process, GO:0050830)
- P83307: involved in, IDA PMID:11835990
- P83305: involved in, IDA PMID:11835990
- P83306: involved in, IDA PMID:11835990

Organism: Rana japonica
